# Grand Mal Status Epilepticus

Organism: Homo sapiens
Source: Harmonizome dataset DisGeNET Gene-Disease Associations
Set type: disease
Association: gene-disease associations curated from genetic association studies
Measurement: genetic association by data aggregation from genome-wide association and other genetic association studies

Genes (75):
CHRNA4, SSTR2, CCR3, LAMP2, SSTR3, NOS1, SLC8A1, NTRK2, IL1RN, CAT, SSTR1, CRH, SSTR4, JUNB, CCR9, CCR8, EPO, CCL2, GRM1, SSTR5, ANK3, HMOX1, KCNMA1, CASP8, IL1B,
BDNF, CCR10, NOS2, BECN1, JUND, FOS, SLC12A5, SCN1A, GRM5, ATP2A2, NTRK3, PTK2B, CCR7, NPPB, CASP1, CPT2, SRC, NGF, NTF3, EIF2S1, ABCB1, PDXK, EIF2AK2, DMD, GAP43,
VEGFA, EIF2AK3, TNF, SLC8A3, JUN, CD40, CCR2, RET, HSPB1, PTGS2, AQP4, PNPO, CDH2, SCN8A, TNNI3, SNTA1, ALB, CCL3, MEF2C, GDNF, ABCC2, CNR1, KCNK5, GRIA2, CASP3

Link: https://www.disgenet.org/browser/0/1/0/C0311335
